Structure: adult heart muscle cell
Species: Drosophila melanogaster
Database: Alliance of Genome Resources curated wild-type expression
Description: Muscle cell of a muscle of the adult that is associated with the heart.
Identifier: FBbt:00003543
Parent terms: is a adult visceral muscle cell; part of adult heart
Child terms with annotated genes: adult alary muscle cell (1)

Genes expressed here (1):
- Zasp52 (Z band alternatively spliced PDZ-motif protein 52): (adult stage, immunohistochemistry) PMID:21867777

Further genes annotated to more specific terms (1):
tup
